Organism: Homo sapiens
Source: miEAA, miRTarBase mature

microRNAs (29):
- hsa-miR-145-5p
- hsa-miR-362-3p
- hsa-miR-3916
- hsa-miR-5689
- hsa-miR-4709-3p
- hsa-miR-603
- hsa-miR-3978
- hsa-miR-8485
- hsa-miR-3125
- hsa-miR-335-3p
- hsa-miR-190a-3p
- hsa-miR-4789-5p
- hsa-miR-5195-3p
- hsa-miR-6516-3p
- hsa-miR-329-3p
- hsa-miR-5580-3p
- hsa-miR-203b-3p
- hsa-miR-494-3p
- hsa-miR-3941
- hsa-miR-1825
- hsa-miR-98-5p
- hsa-miR-3613-3p
- hsa-miR-7158-3p
- hsa-miR-1277-5p
- hsa-miR-4643
- hsa-miR-4635
- hsa-miR-4261
- hsa-miR-6859-5p
- hsa-miR-5011-5p

microRNA set: AGPS
